# release of sequestered calcium ion into cytosol by sarcoplasmic reticulum (GO:0014808)

Organism: Mus musculus
Source: miEAA, GO Annotations indirect mature

microRNAs (22):
mmu-miR-150-5p mmu-miR-17-5p mmu-miR-185-5p mmu-miR-1943-5p mmu-miR-3072-3p mmu-miR-3090-3p mmu-miR-3102-3p mmu-miR-3105-3p mmu-miR-335-3p mmu-miR-343 mmu-miR-3473a mmu-miR-3473d mmu-miR-362-5p mmu-miR-384-3p mmu-miR-425-5p mmu-miR-504-5p mmu-miR-5127 mmu-miR-532-3p mmu-miR-674-5p mmu-miR-712-5p mmu-miR-882 mmu-miR-883b-5p
